# N6-methyl-AMP deaminase activity

Organism: Gallus gallus
Source: Gene Ontology annotations
Aspect: molecular function
Evidence codes: IEA electronic annotation

Catalysis of the reaction: H+ + H2O + N6-methyl-AMP = IMP + methylamine. Can also use N6-methyl-dAMP as a substrate.

Genes annotated directly (1):
- ADAL (adenosine deaminase like): enables, IEA

Identifier: GO:0062154
Synonyms: MAPDA; N6-mAMP deaminase activity; N6-methyl-AMP/dAMP aminohydrolase
Parent terms: is a deaminase activity
